Organism: Homo sapiens
Source: ChEA3 tissue library, retina
Content: genes co-expressed with the factor in samples of this tissue

Co-expressed genes (300):
AC005741.2, ATP5PBP4, RP11-844P9.4, DPRXP2, MTHFD2P3, DDX1, OR13A1, FMO10P, AC092569.2, FAAHP1, NBAS, MYCN, MARK2P15, AP000859.4, AC106901.1, LIN28B, SERPINA15P, CNN2P10, DHFRP2, H1-6, C3orf80, RP11-10A2.1, BTF3P7, CBLIF, RPL7P39,
FSCN1P1, FMO11P, NMD3P1, MTND5P40, CTD-2266L18.1, GS1-111G14.1, HNRNPLP2, LA16C-3G11.7, ADH5P3, RP11-107P7.1, RPL4P2, CR392000.1, PLPPR5, RP11-293G6__B.8, NDUFS5P5, RP11-556G22.1, CTD-2108O9.4, FRG1KP, RP11-119H12.4, RP11-310A13.2, CDK8, RPL30P7, CTD-2007F2.1, RP11-365D9.1, CCNL2P1,
FMO8P, EIF1P1, PTGFR, RPL29P24, DOCK8-AS1, ARL2BPP4, RP4-668E10.3, RP11-567G24.1, AC005229.5, EIF2S3B, SMC6, ZDHHC22, ZNF727, RPL7L1P2, CSNK2A3, CCDC141, RP11-613M10.8, TRAF3, ZNG1A, ACTL8, ASCL5, PPAT, RP11-641C17.4, RP11-390G14.1, AC055733.1,
TRIM60P17, RP11-449H3.2, RP1-62D2.4, DUSP2, TPMTP2, RP1-22N22.1, RP4-735N21.1, RP11-445P19.2, KARS1P2, CYP27B1, OLAH, RP13-225O21.5, CTD-2285G11.1, RP11-214N15.5, NDUFAF4P4, RP11-735A19.2, U91328.2, RP11-804H8.5, RP11-340I6.4, RP11-436M15.1, INHBC, SAR1AP1, SLC66A2P1, DNAJC19P1, AC113404.1,
RP11-296O14.2, PNPLA1, MTCO3P15, KRT18P7, CRISP2, UBBP3, RP11-746P2.3, CTD-2651C21.3, RP11-50D9.4, IL2, AC097533.1, TNPO1P3, RP11-423F24.3, RP1-66H9.1, CTD-2132H18.3, RP11-313C15.2, GEN1, RP11-229A12.2, NEUROG1, PPP4R4, RIOX2, CTD-2270N23.1, BEND4, PRR23B, SHISAL2B,
RP11-32P22.1, FOXD4, POTEF, VRK1, RP11-15D14.1, HMGN2P22, NUDT19P5, AC090945.1, SLC39A10, RP11-602M11.4, RSL24D1P3, RP11-746P2.6, RP11-367O10.1, RP11-541H12.1, RP11-109E12.4, KNOP1P4, MROH9, EDDM3CP, AC243790.1, RP11-147I11.1, RPL5P8, VWC2L, ZDHHC23, RP11-393M18.5, NECAP1P1,
AC055876.1, RP11-5A11.2, RAPGEF5, PUS7, RP11-49G2.4, BDP1P, RP11-179G8.1, RP11-138C24.2, KCNK5, DOCK8, PRDX3P4, RP11-173E2.1, GABRA5, DNAAF2, GPRIN3, RP11-119H12.5, SMCO3, NDUFAF4P1, RBBP4P1, RAP1BP2, UROC1, RP11-71H17.1, RP11-261B23.1, TCF24, RP11-588D3.1,
RPSAP23, NIPA2P1, SNX18P7, RP11-505O17.1, RP11-481K9.4, RP11-895M11.2, RP13-395E19.4, HMGB1P46, RP11-215P8.1, RP4-791C19.1, OSTCP8, KLRG2, RIPPLY2, RP11-819M15.1, MTATP6P15, C9orf43, ABCF2P2, NKX1-1, H4C10P, AL162151.3, RP11-641C17.3, PPIHP1, RP11-1H8.4, RAD51AP2, LYPD2,
AC002314.4, RP11-106D4.3, UGT1A12P, PRAMEF9, ROBO2P1, EGR4, CCDC88C, KCNF1, RP11-810D13.1, RP11-479I16.2, HLX, GPR151, AC090625.1, SEPTIN7P8, STRCP1, TRIM51CP, PTP4A1P2, TRAJ60, RP11-467L13.4, AC068135.1, RAB39A, RP11-637O19.3, RP11-39E3.5, RP1-99E18.2, CTB-56J15.1,
RP11-345I18.4, RP11-493G17.4, MTATP6P30, SETP10, HAUS1P3, RP11-578F21.1, RCC2P6, RP11-430C7.2, RP11-165N19.2, RP11-252C24.2, CALHM6, LDHAL6FP, MTCO1P15, AC006499.4, RP11-261B23.2, RP11-262H14.5, PCDHA2, TEX15, RP11-708L7.9, MTND1P36, SLC10A1, RP11-18B3.2, SLC6A18, RP11-429P7.1, AC124312.1,
RP11-109N23.6, PGAM1P10, TRMT11, LHX3, SUMO2P19, MCC, AMN, SUMO2P14, FAM43B, RPL3P4, OR7E116P, AURKAP1, CACNA1S, RP11-224O19.4, CCT4P1, RP11-499P1.1, GPR19, DUX4L50, DICER1, KARS1P1, LRCH1, ITGA2B, BTF3P9, BRD7P4, NCR3LG1,
NR5A1, GALNT14, CAMKV, SCOCP1, RP3-476K8.4, NUPR2, DLAT, RP11-424E7.3, RP11-241F15.10, RP11-458I4.2, RP11-33E24.3, SYK, GAMTP2, CHCHD4P5, RP4-668E10.2, RP11-305L7.5, AC131097.4, RP11-406H23.5, FAM163A, RP11-343B5.1, RP11-577H5.1, ZMYND19P1, IGKV1OR2-108, RP11-134G8.2, RP11-551G24.3

Transcription factor: ETV3L (ETS variant transcription factor 3 like)
